Organism: Mus musculus
Source: MSigDB 2026.2.Mm, GO biological process

Members (18):
- Adcy10 (adenylate cyclase 10)
- Cemip (cell migration inducing protein, hyaluronan binding)
- Egf (epidermal growth factor)
- Gsk3a (glycogen synthase kinase 3 alpha)
- Gsk3b (glycogen synthase kinase 3 beta)
- Igtp (interferon gamma induced GTPase)
- Irgm1 (immunity-related GTPase family M member 1)
- Irgm2 (immunity-related GTPase family M member 2)
- Mapk1 (mitogen-activated protein kinase 1)
- Met (met proto-oncogene, receptor tyrosine kinase)
- Phip (pleckstrin homology domain interacting protein)
- Stox1 (storkhead box 1)
- Trim6 (tripartite motif-containing 6)
- Trpc5 (transient receptor potential cation channel, subfamily C, member 5)
- Trpc6 (transient receptor potential cation channel, subfamily C, member 6)
- Ube2k (ubiquitin-conjugating enzyme E2K)
- Wnk3 (WNK lysine deficient protein kinase 3)
- Wnt5a (WNT family member 5A)

Gene set: GOBP_POSITIVE_REGULATION_OF_PEPTIDYL_THREONINE_PHOSPHORYLATION
positive regulation of peptidyl-threonine phosphorylation
Exact source: GO:0010800
